Organism: Arabidopsis thaliana
Source: Gene Ontology annotations
Aspect: biological process
Evidence codes: IBA biological aspect of ancestor; IDA direct assay; IEA electronic annotation; IMP mutant phenotype; TAS traceable author statement

Genes annotated directly (16):
- ABC1 (ABC transporter 1): acts upstream of or within, IMP PMID:22447966
- ACD1 (Pheophorbide a oxygenase family protein with Rieske 2Fe-2S domain-containing protein): acts upstream of or within, IMP PMID:16113212 | involved in, IEA
- ACD2 (accelerated cell death 2 (ACD2)): acts upstream of or within, TAS PMID:10743659; IMP PMID:11149948; IMP PMID:17237353 | involved in, IBA; IEA
- ACDO1 (Protein kinase superfamily protein): acts upstream of or within, IMP PMID:22447966
- AT4G11910 (STAY-GREEN-like protein): involved in, IBA
- AT4G11911 (STAY-GREEN-like protein): involved in, IBA
- CLH1 (chlorophyllase 1): acts upstream of or within, IDA PMID:10611389 | involved in, IEA; IBA
- CLH2 (chlorophyllase 2): acts upstream of or within, IDA PMID:10611389 | involved in, IEA; IBA
- CYP89A9 (cytochrome P450, family 87, subfamily A, polypeptide 9): involved in, IMP PMID:23723324; IEA
- ETFBETA (electron transfer flavoprotein beta): acts upstream of or within, IMP PMID:16923016
- MES16 (methyl esterase 16): involved in, IMP PMID:23723324; IEA
- NOL (NYC1-like protein): acts upstream of or within, IDA PMID:19403948 | involved in, IBA; IEA
- NYC1 (NAD(P)-binding Rossmann-fold superfamily protein): acts upstream of or within, IMP PMID:19403948 | involved in, IBA; IEA
- NYE1 (non-yellowing 1): acts upstream of or within, IMP PMID:17204643; IMP PMID:27604697 | involved in, IBA
- PPH (pheophytinase): acts upstream of or within, IMP PMID:19304936; IMP PMID:20537045 | involved in, IEA; IBA
- PSB29 (photosystem II reaction center PSB29 protein): involved in, IMP PMID:23671330

GO term: chlorophyll catabolic process
The chemical reactions and pathways resulting in the breakdown of chlorophyll, any compound of magnesium complexed in a porphyrin (tetrapyrrole) ring and which functions as a photosynthetic pigment, into less complex products.
Identifier: GO:0015996
Synonyms: chlorophyll breakdown; chlorophyll catabolism; chlorophyll degradation
Parent terms: is a porphyrin-containing compound catabolic process; is a chlorophyll metabolic process; is a pigment catabolic process
Child terms with annotated genes: chlorophyll a catabolic process (2)
